GO term: gap junction channel activity involved in AV node cell-bundle of His cell electrical coupling
Species: Canis lupus familiaris
Database: Gene Ontology annotations
Description: A wide pore channel activity that enables a direct cytoplasmic connection from an AV node cell to a bundle of His cell. The gap junction passes electrical signals between the cells contributing to cardiac conduction.
Identifier: GO:0086077
Synonyms: gap junction channel activity involved in atrioventricular node cell-bundle of His cell electrical coupling
Parent terms: is a gap junction channel activity involved in cardiac conduction electrical coupling
Aspect: molecular function
Evidence codes: IEA electronic annotation

Genes annotated directly (2):
- GJA5 (gap junction protein alpha 5): enables, IEA
- GJC1 (gap junction protein gamma 1): enables, IEA
